Gene list: Clouding Of Corneal Stroma
Species: Homo sapiens
Database: Harmonizome dataset DisGeNET Gene-Disease Associations
Link: https://www.disgenet.org/browser/0/1/0/C0521719
Set type: disease
Association: gene-disease associations curated from genetic association studies
Measurement: genetic association by data aggregation from genome-wide association and other genetic association studies

Genes (8):
FLNA, GUSB, IDUA, LCAT, MPEG1, RPS27, SCPEP1, TTK
